Abnormal Embryonic Neuroepithelial Layer Differentiation MP:0000786
Mus musculus, Enrichr library MGI Mammalian Phenotype Level 4 2024

Set type: genes associated with a phenotype
Resource: http://www.informatics.jax.org/

Genes (17):
- Ankmy2 (ankyrin repeat and MYND domain containing 2)
- Apaf1 (apoptotic peptidase activating factor 1)
- Brca1 (breast cancer 1, early onset)
- Brd2 (bromodomain containing 2)
- Casp9 (caspase 9)
- Coq7 (demethyl-Q 7)
- Erbb3 (erb-b2 receptor tyrosine kinase 3)
- Folr1 (folate receptor alpha)
- HLA-DOA
- Llgl1 (LLGL1 scribble cell polarity complex component)
- Mib1 (MIB E3 ubiquitin protein ligase 1)
- Mgat1 (mannoside acetylglucosaminyltransferase 1)
- Mycn (Mycn proto-oncogene, bHLH transcription factor)
- Phgdh (3-phosphoglycerate dehydrogenase)
- Smarcc1 (SWI/SNF related BAF chromatin remodeling complex subunit C1)
- Vcl (vinculin)
- Zic3 (zinc finger protein of the cerebellum 3)
